# Entorhinal area, medial part, ventral zone, layer 1

Organism: Mus musculus (genes given as human orthologs)
Source: Harmonizome dataset Allen Brain Atlas Adult Mouse Brain Tissue Gene Expression Profiles
Set type: tissue
Association: gene-tissue associations by differential expression of gene across tissues
Measurement: gene expression by in situ hybridization

High expression (1644):
ZBTB7A, UBE4A, RNF10, CDH7, OSCP1, PLCZ1, E2F4, ABTB1, ANKZF1, CENATAC, CD2BP2, MVP, RPS24, PRKCZ, NCOA2, ERCC1, PFKFB4, TRMT1, IL27, CENPN, ACADVL, NLRP6, NEDD8, TRIM25, HSD17B10,
ANKRD10, SSTR1, AGBL4, FCHO2, GMPR2, ARHGAP17, SELENOT, SREBF2, DRP2, CIMAP1D, RRP15, PRKRIP1, MYBBP1A, PARD6B, UNCX, GSPT2, LHX2, PSPH, WDR5, YJU2, CTR9, FEM1A, GJB2, ZNF627, FBRS,
EYA1, UNC5D, UBXN2B, WDR13, GPN1, DMWD, SGIP1, AGTR1, GORAB, RXRG, SENP2, FBH1, AP3M1, DPY19L3, RAD54L, WSB1, LMBRD2, NUB1, BTBD7, HSPB7, CMTM4, CTPS2, PSMA1, GRXCR2, RRP7A,
CENPT, MTCL3, MRPS31, EMC4, PBX2, USP10, FKBP6, PSMD3, OAS3, PDK1, EML6, DPM2, TRIM24, VARS2, CEP170B, PSMC3IP, TLE3, ADCY9, L3MBTL1, CDK9, NUCB2, TNFSF4, TIMM17B, FOXG1, EFNA1,
ATP6V1C1, TERF1, SH3BP4, FNDC7, FXYD7, CD40LG, ABI2, CCDC169, EME1, C6orf141, ZAR1, DRAM1, AP4B1, MAPK3, WDR74, MED24, SHMT1, SLC26A2, CPB1, ARID5A, MRPL27, EIF3G, DPM1, CLSPN, SSR3,
FANCE, HAND1, CCDC59, SERTM1, XDH, UGP2, GDF9, ZNF226, MYH11, SH3PXD2B, NOAZFP, DHX32, SLC25A36, TGFB3, TRH, ATAT1, DNAJB12, DYRK2, ADAM33, MATK, ERF, SELENOK, MED29, NDUFAF3, REV3L,
SMARCC1, TAF9, KIF15, NVL, BMAL1, XBP1, RNF130, TRMT5, CDRT4, SLC35E1, STN1, GTF3C1, POFUT4, SLC30A3, SLC25A22, TLE1, NOP56, WDR77, KLF5, YIPF5, YAP1, GTF2I, PER2, SAA1, VASH1,
ZNF239, IGFBPL1, PXN, MTFP1, POU2AF3, ADCY3, MAFF, AHSG, SLF2, OTOL1, GPR61, EIF2B2, CLIP1, BCL2L2, SIKE1, ZBTB17, FGL1, RNF121, CBX3, ASIC2, EPHA5, SYT13, ELOA, CCDC181, RCOR1,
C8orf34, CCT2, PTX3, OSBPL6, XRCC6, SNX12, NCAM2, UBIAD1, PQBP1, MACO1, GMIP, GORASP1, CRLS1, CFAP20, SPPL3, AP2S1, ALG5, E2F2, PLSCR4, NDN, MRPL4, PAX9, PAK3, SMPD4, MPV17,
FBXO28, PSMC2, CER1, ARHGEF9, APLN, ITPRID1, OMG, RNF207, MCRIP2, THRB, KCNC4, PKIA, HPCAL1, NUDCD3, LUC7L3, SLC12A3, ATG16L1, DOK2, PTH2R, CCNB3, GON4L, ZFP37, FGF4, PRDX2, HECTD2,
BROX, IFT122, EMC3, CPD, MRPL40, GEMIN8, DNAJC28, PTRH2, CD53, CNTROB, QTGAL, PKIG, REXO2, MAPKAPK2, SEPTIN6, AASDH, WDR64, DNAJA4, OSBPL11, SLC27A5, NDEL1, GATB, MED30, KHDRBS2, NNMT,
B3GNT4, DENND1A, BOP1, NOTUM, HDGF, RAD9B, TBC1D10B, AURKAIP1, NUDT21, CXCR2, UCHL5, PLXNC1, RARG, GTF2A2, VCPIP1, PCDHA12, NCOR1, SAR1A, SPTLC1, N4BP2L1, CREM, ZHX2, KCTD6, BLTP2, KCTD18,
RCC1L, MPDU1, XPO7, WDR47, RRAGA, ZDHHC6, PROZ, MAPRE1, EIF3B, RTN4RL1, SP110, SIX1, RPRM, CFI, PRKD2, B4GALT3, COL7A1, CYP8B1, CLEC11A, EPHA3, RIBC2, RPS7, FOXL1, RPL35, IFT38,
PTGER4, GOLM2, ALDH18A1, PDE9A, DHX57, ADGRL2, XKR8, TCEAL6, TMEM87A, COPZ2, TMEM9, SLK, GTF2E1, HNRNPD, SAXO5, ABHD16A, MTPAP, ZCCHC24, NAA16, DND1, TIPE3, TMOD2, PSMD2, RAB7A, CNGA2,
FAM90A1, POLE3, FAM178B, HOOK2, TMEM218, ZNF236, ACTR2, PHF10, ST14, MDFIC, MMADHC, CSRNP1, NUF2, PGM2, ATL1, WDR12, MKLN1, CUL9, CCNY, NEURL4, DNAAF6, MUCL3, LARP1, FERMT2, FAM219B,
SUGP2, NCKAP1, CRTC1, DOK5, NARS2, KCTD4, TMEM40, TECPR2, CEP95, CACYBP, MYL6, THOC3, TCF12, SEC16A, GINS3, ANKRA2, AP3B1, XRN1, H2BC10, OGFOD1, HAUS3, FBXO45, EFNA3, ARHGDIA, FBXL6,
BCL9L, PRR12, MDH1, AKIRIN1, REEP5, HINT2, NDUFV3, SPNS2, SH3BP5L, SOX12, CCDC198, COMMD3-BMI1, FYCO1, CPT1B, BAZ1A, PSMA5, BARX2, IFT172, JUNB, ZCCHC3, PARP14, XPOT, SNAP23, PPP2R1A, HBS1L,
MARS1, RNF144B, DCBLD2, MOXD1, AP3M2, HPS4, KRT23, PSMD11, HINFP, TMEM38A, MBD4, COX16, FKRP, SLC25A35, PPM1G, ELP5, BCAT2, AXL, KCNV2, YPEL1, RGS18, SLC15A1, RSPO2, SERBP1, SLCO2B1,
CEP15, ACAD10, CDK7, PAICS, LRRC42, GATA3, DES, AK5, IDI1, DKC1, MRPL52, SF3A3, MPP2, METAP2, TOE1, CNOT1, GPR68, ADAMTS12, RMDN1, ROR1, RAPH1, CSAD, ARMC7, RANGAP1, SLC25A12,
SRGAP3, RASAL1, NOL11, TM4SF4, SHISA4, EPS8L3, SGSM2, HLF, ZXDC, PHF12, PUS10, TIMM22, HGS, DCN, SHPK, ABCA8, SERP2, PHKA2, ENTR1, TMC6, KIF22, DLG5, NTMT1, MTMR4, THAP1,
ATP11B, CHRAC1, PRELID1, AEBP2, LIMA1, TRAPPC6B, CXCL13, OSBPL10, MYO1H, TRIB1, CCDC182, DPCD, PRKAG2, CDCA3, FGF13, HSPA14, MCUR1, ATP1A1, FILIP1, RGL1, CHCHD6, REEP6, SLC2A3, CYBC1, ICA1,
IL24, MCPH1, STYK1, TRIM3, PUM3, CARM1, GPX6, CDC25A, NR4A2, CGREF1, APOBEC3B, NDUFB6, CHIA, FIBCD1, PRRC2B, BID, CIMAP2, ARMH3, SELENOO, MCM5, NIPAL2, MYH14, LIM2, ATP13A3, DMBT1,
FZD3, VIL1, LLGL2, TNPO3, EMILIN2, ADRM1, ZNF383, TGM5, PYROXD1, RBM10, KLB, INMT, EGFR, GPATCH8, SLC16A14, ARMC10, MCRS1, AK2, BSN, CDC73, EGR2, APP, CDCA7, SRP14, ATAD1,
DYNC1LI1, CA8, RABL3, ZDHHC5, GPS2, SLC44A3, TMEM183A, DHX30, MEP1A, IL25, CNOT6L, ZDHHC8, MAPK9, DPY30, EFNA2, LARP7, INTS7, LMAN2L, OLFML2B, THAP2, GBP4, TEK, GRB7, PLD3, RTBDN,
RALGPS2, TEX47, PLBD1, OLFML3, TUBGCP5, THRA, TTC28, FAM181B, ALKBH5, BPTF, NR2F1, SENP6, CLIC6, TRUB1, MIP, TPP1, TMPRSS11E, KDELR1, MAP2K4, SYT4, PRPF8, XRCC4, RPS6KA6, CORO1A, HEYL,
ZC3H8, IRF4, HSD3B7, GPRC5A, CTLA4, TENM4, FOXD3, CLDN19, NLE1, WDSUB1, APEX1, NAT8, TMEM39B, HMGCL, TMEM35A, OTULINL, LAT2, GAL3ST4, GCC2, SMC6, HSPA2, MARCHF5, PSMB5, CEP250, TEX13A,
BKGD, ZC3HC1, SLC35A1, MTMR6, TFPT, LRRC39, RASSF2, PITX3, LGALS3, PLXND1, TDRD6, DCT, TPM3, NKAIN2, GXYLT2, SHTN1, CSTF3, OXTR, ANKRD49, BTN1A1, ABRACL, KLHL3, SDHB, SEPTIN5, LOC100129520,
DVL1, CYP1A2, PPOX, C1RL, GLE1, JUN, SCN2A, NOP16, KAT2A, LRAT, KCNQ1, FXYD5, ASCC3, NAPA, SMYD3, ASB6, SMPDL3B, FNBP4, VPS37C, ERGIC1, PRDM10, OLIG2, CASKIN1, PCNX1, ACOX2,
MSX2, VIPR1, SLC38A7, RBM15, MRPS21, MARCKSL1, TXNDC9, RPL17, AKAP11, IGF2BP1, CRTC2, FGD2, ZNF319, AZIN1, CCDC28B, PPM1D, STK32B, PPM1J, CRAMP1, MRPL36, PIK3R5, PRR3, MEPCE, SH3BP1, IDNK,
KPNA3, CD84, DLST, ANKRD46, NANS, FOXB1, TMLHE, NFU1, KLK7, EIF2B1, MAP2K2, NYAP1, ANAPC16, CRIPT, HOXD1, ZNF593, RNASE1, CFAP276, MOAP1, SLC17A9, DBNL, GABRB1, TAOK3, CRIM1, C19orf25,
KCNF1, IRF2, CCDC22, C4orf50, STKLD1, TERT, AVEN, HNRNPUL2, CMPK1, RHBDF2, BTG3, GCM2, TMEM245, POMK, PDZD11, SAMSN1, MRPL44, HSPA12B, TIMM10B, FJX1, PGM2L1, CNNM1, TERF2IP, RUBCNL, GRHL1,
SENP1, PPP1R16A, CNBP, MRPL32, BTBD9, HMCES, MAGI3, GDF6, ATF7IP2, MICAL3, EPB42, ERLEC1, DGKA, ZP2, TMEM98, CDH13, MICU2, KATNAL1, SPECC1, HES5, ENOX1, SNU13, GABRA3, LSG1, APAF1,
METRNL, CKAP2, B3GALT4, CFAP90, METTL6, UNC119, ZNF790, TRAPPC12, VAMP4, PSAP, UNC13B, RNF25, DCHS1, GPATCH2, UBASH3A, KRT39, DIO3, LIMD2, HAX1, BMPR2, MRPS17, PPP6R3, C6orf62, ATP6AP1, DACH1,
P3H1, SOCS6, NUCKS1, MAML3, BIRC5, KIFC2, WWP2, SAV1, TRMT2A, CD5L, OCLN, CCDC60, CHGA, ENTPD5, H2AC25, JAZF1, CDC16, STAT3, MPG, SPRYD4, DIS3L2, MANSC1, VANGL2, EXT2, WDR43,
SOWAHA, BRD2, TMEM202, CUL1, TRAM2, GDA, PRG3, SSR1, GPRASP1, PPP1R1A, YLPM1, PDHA1, MRPL37, ESCO2, GATA6, C11orf58, LHFPL1, SP2, F9, KLRG1, GLT8D2, POT1, WDR18, NDUFB7, TBC1D14,
SIX3, RPS6KA5, TSC22D1, IL17RD, CADPS2, CALML5, INTS13, HDLBP, CYP4F12, SPOCK2, IRGC, UTP18, RAB3IL1, CPEB1, FBXO6, ZFYVE21, PYROXD2, PSMD12, SAP130, AMIGO3, HDHD3, UBL4A, IRX6, KCTD16, R3HDM1,
LYPD1, DPPA2, GABARAP, ADAM21, SMARCA2, PRKD3, PTPN1, TWSG1, HACD2, LRRC7, SYVN1, TRPC4AP, APOM, PAM, PLK1, DCTN2, SETD4, HYAL4, TMEM144, TRAF1, CPA3, CALHM6, KIF6, HMOX2, VMAC,
ITGB3, SNAI2, IKZF3, IGFN1, KDM6A, PDXK, PLPPR5, SMAD5, PLPPR1, VSIR, CD300LB, QTRT1, METTL13, CABP2, ARF6, SFRP1, RSU1, SLC19A2, NAGA, ZSWIM3, ZNF717, CHURC1, XXYLT1, PRSS37, SNX18,
RAB12, TCF4, GMPR, KRT77, PIH1D1, SLC25A21, MCM3AP, EPHA6, CLK4, ADCY7, L2HGDH, PKM, FOXS1, COPS8, C3AR1, ARHGAP24, SOX8, NME4, GRIP2, ZNF358, GMDS, GFPT2, RBM41, TSPAN13, NICN1,
PTH, SLC2A9, CIMIP4, SUPT5H, NAA20, YME1L1, SIGLEC9, REEP2, KRT5, IL18BP, CPNE2, ASF1B, SLC6A7, MAP3K20, SF3B3, COA5, FLOT2, HAL, TSPAN33, CMBL, TMEM205, GNPDA1, RPS15A, SDS, PGBDF,
WWTR1, RNF224, PTPDC1, TSHZ1, ABHD5, TTC14, ACKR5, TRPC4, BFAR, TSSK2, SDCCAG8, DNAJB11, MAGEB5, PDZRN4, RSPO3, PADI6, TXNDC2, SRSF2, INTU, SP4, NQO1, ACOT12, FXR2, CTDSP2, RNF122,
ARSB, SPATC1, NUDT16L1, ADCY6, PHF23, RFX1, PDGFA, EFCAB6, DUSP29, DHX33, USH1C, ITPRIPL1, FSTL3, FGF6, CARD11, ZNF282, SMOC1, ZCCHC9, TADA2A, FZD1, PRR14, RCAN1, DENND1C, SEC22A, LTF,
IMPG2, APLNR, TIA1, DHRS7, COL23A1, DOCK3, SERPINA10, FBXO27, PCDHGA12, SWI5, RNPEPL1, COL6A2, PAPSS2, FHIP1A, DCUN1D3, GGT6, SHMT2, GPR45, NFIB, KRT12, CYP46A1, SLC7A14, CXCR5, HOXA9, RBM20,
ARID4B, TCEAL9, ARNT, HHIPL2, MKNK2, PREP, IQCC, CELF3, ATP6V0A2, OSGIN1, SLC17A4, STMN1, LRRC25, FSHB, SLC52A2, CDK5, GOLGA2, ODF2L, UNC80, CFAP20DC, USP16, TRIM11, ATP4A, KDM6B, BUB3,
ACVR2A, BEST2, HLCS, NLRP5, INPPL1, CMKLR2, IL18, MYH4, PDE3B, CFAP53, FBXO16, ELF2, KNG1, PPARG, LRRN2, NXN, CLDN6, CARS1, POLA2, DUS1L, RAN, DUOXA2, ZNF787, ACVR1B, GRK2,
MYBPC2, ZBTB18, HS3ST1, UGT1A1, CCDC148, RNASE4, ADCY8, FCSK, RNF185, APH1A, RAI1, METAP1D, SLC26A4, SIRT3, PDXP, ASGR1, METTL25B, MAT1A, SLC15A2, PEA15, PRKCI, AUP1, EMC2, VLDLR, PRPF38A,
ZNF280B, FFAR2, C2orf80, RXRB, DENND4A, CSPG4, TIAM1, MACC1, DACT2, FOXJ3, IGBP1, HDAC4, DERL1, PEX26, C11orf86, ANAPC13, CNOT9, ADAMTS16, ZNF335, SMG5, TESPA1, GNPNAT1, LYSMD2, MAS1, EPS8L1,
IDE, OR51B6, USP1, KCNJ9, ADGRB1, NT5DC2, CRY2, DBP, TRIM28, MAPK8IP2, ETS1, SLC41A2, HAUS8, GID8, SLC26A8, RSF1, ADGRG2, DPF2, TMEM167B, HEATR3, DTD2, NMRK1, MAPK13, DUSP4, PIGF,
SGSM1, EDF1, BIRC2, NSD2, SPINT1, KCNE4, ACKR1, NAA40, TXNRD3, CHEK1, ITGB6, SDR42E1, ARHGEF28, VDR, LRRK1, MPHOSPH6, MRPL22, TM4SF5, SLC4A10, CIAO3, MSH3, LIPN, CNOT3, MYT1L, CACNA1E,
FCHO1, NFX1, FAM227B, XYLB, ZFP41, ATG12, JUND, MLIP, SECTM1, MCOLN2, UCMA, PGD, VRK2, CDON, SLC9B1, MANBAL, IL17B, TMEM119, SEPHS2, DNAJC16, B3GNT5, FASTKD5, KCNG3, ATG10, KCNE2,
PXDN, TIMM50, ZNF326, NPC1L1, DMAC2, POC1A, RCC1, HSD17B4, ELK1, GARIN5A, TBC1D10A, PEX3, GNPAT, SEC63, LCN6, IL4R, LRRC56, HSPB6, CCAR2, KIFAP3, MACROD2, CETN3, NFKBIE, LOXL3, PRXL2C,
GRIP1, SCGN, RASGEF1A, DENND10, RAB17, GNG7, GRM7, MORN3, HPCAL4, CALHM4, COPE, TSR3, HSD3B2, PELO, LY9, ZBTB43, USP15, CD300E, MTFR1L, RBM12B, CEP72, RNPS1, CADM2, CWC22, FNDC3A,
DHDH, TMEM255B, CRTAP, C1QL2, DHRS7B, LECT2, EPB41L1, MIMS2, MCCC1, LYSMD4, TAL2, ZFP42, LRFN5, HNRNPK, BEX1, ARX, CNTF, VMA22, UGT2B28, CD96, TEX38, JADE1, ZBTB40, C2orf42, L3MBTL3,
CTF1, RPP25L, TCL1A, NIPAL1, LPIN3, MAP2, MND1, CPNE6, SMARCAD1, SLC16A4, ZBTB7C, PPP1R1B, YBX2, PIGA, PRKG2, PROSER1, LGALS9B, RNF222, ARHGAP42, DGKK, JPT1, CCL22, ZNF467, EFCAB7, DCTD,
ZNF142, LY6G5B, C15orf40, DECR2, CCND1, RYBP, NANP, MBTPS2, NUP62, NRAS, NTF3, NCAPG, XPR1, ILKAP, AGA, APOA4, PNCK, ABHD14B, SUPT16H, CHST9, RNF2, PHYHIP, ZNF697, EVI2B, NADK,
ASTN1, MRAS, IP6K1, RANBP1, LAT, OR11L1, KYNU, LMNA, RBFOX2, EPS8L2, SORBS2, KRI1, SLC12A7, TNRC6C, SLC2A10, CDC37, MSR1, PLAT, PICK1, SLC25A44, BZW1, CPLX4, CD6, PRKG1, DEGS2,
RBM4B, NR0B1, PRLHR, B4GALT6, ZNF395, HESX1, CCER1, SHKBP1, CLEC4A, RBP3, EXOSC2, NABP2, AIFM3, HSD17B14, ANKS6, MLF2, CD226, TFAP2A, GINS4, LINS1, BBS2, ARL13A, CNOT10, LANCL1, BUD13,
MUS81, TBC1D31, ZDHHC13, AGPAT4, ZNF436, GBP7, DAB1, GTSF1L, BHLHE23, ORC6, STXBP2, KANK2, KRAS, TCF3, AIRE, TMCO4, SFPQ, APCS, ZKSCAN8, TEX12, GPR85, FAM53A, MDGA2, MAN2B1, PLA2G4F,
CYBA, SIGLEC10, WDR45B, PELI1, ZDHHC21, RDH12, DHTKD1, COMMD10, RPS6KB1, ZBTB38, OPN1LW, GPR84, DRC1, SFRP2, CIMIP6, CHRNB2, ZFC3H1, SLC23A2, MIS12, ST6GALNAC3, AREL1, PLSCR3, PIK3R6, MEIG1, EVPL,
CNOT8, NUMA1, IPO13, UNC50, STAP1, FZD2, ESPNL, UGGT2, ROM1, LRRC8D, CD28, NOTCH1, TBC1D22B, WAC, EZH2, CMAS, SFXN2, NDUFV2, MADD, OS9, CASR, LCMT1, RFX7, EIF2AK3, DDO,
LVRN, DPYD, FZR1, ALAS1, FSD2, CNTFR, CSMD1, CPT1C, CDK5R1, NLGN2, LZTS1, SLC19A3, MAPK4, MDK, DNASE2B, FAM171A1, TNPO1, NACA, KCNK10, COLGALT1, DPEP3, TMEM50A, ARHGEF16, GBP5, TSEN34,
MTNAP1, PRCP, MBD2, ANGEL1, IGSF3, CASP7, PLXDC2, MET, GHR, SCRG1, REX1BD, PHTF2, MBLAC2, GADD45G, ZNF346, EEFSEC, TSC22D2, SDC3, KLF6, CAV1, ZFP92, GCFC2, ELMOD1, MELTF, MMP8,
TASP1, NEK5, LTK, ZBTB42, AP5M1, TMEM154, PPFIBP2, RFX3, ZNF316, TIMD4, EARS2, AGFG2, RBM26, CRACR2B, TASL, ZIC3, SPATA31G1, TFAP2B, ABCG2, TFDP2, PRKAB1, FH, SYNPO, PSPN, TNS3,
TAX1BP3, ZSWIM8, BORCS7, HCAR1, SELE, TMEM256, ERLIN1, MTMR10, ADCY5, CBR1, ZNF280C, UQCC4, NAT14, TUSC1, BBS7, ACP2, LTBP4, SRGAP2, LMX1B, R3HDM4, SPATA2, FZD5, SLC2A8, ALG3, ABL2,
TMC3, MYO1F, PCED1A, EPHA8, KCNIP2, ZNRF2, TBC1D23, ANKLE2, CDH4, RCOR2, DGAT2, RAB24, FRMPD1, HPS1, SLC36A3, HNF4A, CD320, PMVK, P4HA2, SUZ12, OOEP, C1S, YIPF4, CRNKL1, GBP6,
RPA3, ACTR3, PPP6C, SLC19A1, RPRD2, RCSD1, SH3PXD2A, TMEM17, QTRT2, ZNF524, CENPK, NCAPH, AGXT, FBXW9, MMAA, ZSCAN21, MYADM, PSD, CIRBP
